Set: glycerol metabolic process (GO:0006071)
Species: Saccharomyces cerevisiae
Database: YeastEnrichr library GO Biological Process 2018
Set type: genes annotated to a Gene Ontology biological process

Genes (10):
- DAK1 (dihydroxyacetone kinase)
- DAK2 (dihydroxyacetone kinase)
- GPD2 (glycerol-3-phosphate dehydrogenase (NAD(+)) GPD2)
- GPP1 (glycerol-1-phosphatase GPP1)
- GPP2 (glycerol-1-phosphatase GPP2)
- GUP1 (O-acyltransferase)
- GUT1 (glycerol kinase)
- GUT2 (glycerol-3-phosphate dehydrogenase)
- TCO89 (Tco89p)
- YIG1 (Yig1p)
